Reduced alpha/beta synthesis ratio
Homo sapiens, Human Phenotype Ontology gene annotations

A reduction in the ratio of production of alpha globin to that of beta globin. This is the major abnormality in the various forms of alpha thalassemia.

Identifier: HP:0011907
Parent terms: is a Imbalanced hemoglobin synthesis

Genes with this phenotype in their diseases (4):
- HBA2 (hemoglobin subunit alpha 2): alpha thalassemia spectrum (OMIM:604131); hemoglobin H disease (OMIM:613978)
- HBA1 (hemoglobin subunit alpha 1): alpha thalassemia spectrum (OMIM:604131); hemoglobin H disease (OMIM:613978)
- ATRX (ATRX chromatin remodeler): alpha-thalassemia/impaired intellectual development syndrome, X-linked (OMIM:301040); alpha-thalassemia myelodysplasia syndrome (OMIM:300448)
- HBB (hemoglobin subunit beta): Hemoglobin D disease (ORPHA:90039, frequent)
